# SW-106065

Organism: Homo sapiens
Source: Probes & Drugs

Targets (5):
- HTT (huntingtin): biochemical pActivity 5.5
- KLF5 (KLF transcription factor 5): cellular pActivity 6.02
- LMNA (lamin A/C): biochemical pActivity 5.65
- PTBP1 (polypyrimidine tract binding protein 1): biochemical pActivity 5.05
- SMN1 (survival of motor neuron 1, telomeric): biochemical pActivity 5.05
